Organism: Mus musculus
Source: Gene Ontology annotations
Aspect: biological process
Evidence codes: IEA electronic annotation; ISO sequence orthology; ISS sequence or structural similarity

Genes annotated directly (1):
- Supv3l1 (suppressor of var1, 3-like 1 (S. cerevisiae)): involved in, ISS; IEA; ISO

GO term: mitochondrial mRNA surveillance
The set of processes involved in identifying and degrading messenger RNA (mRNA) within the mitochondrion.
Identifier: GO:0035946
Synonyms: mitochondrial aberrant RNA catabolic process; mitochondrial messenger RNA surveillance; mitochondrial mRNA quality control
Parent terms: is a mitochondrial mRNA catabolic process; is a mitochondrial RNA surveillance
